Organism: Homo sapiens
Source: GenCC gene-disease validity submissions

Genes (1):
- HSD17B10 (hydroxysteroid 17-beta dehydrogenase 10): definitive (x-linked, ClinGen) PMID:11559359 PMID:12696021; strong (x-linked, Labcorp Genetics (formerly Invitae)) PMID:22127393; strong (x-linked, PanelApp Australia); definitive (x-linked, G2P) PMID:10521307 PMID:12555940

Disease: HSD10 mitochondrial disease
Identifier: MONDO:0010327
